microRNA set: NAALADL2
Species: Homo sapiens
Database: miEAA, NPInter mature

microRNAs (26):
- hsa-miR-708-3p
- hsa-miR-384
- hsa-miR-4295
- hsa-miR-130b-3p
- hsa-miR-657
- hsa-miR-633
- hsa-miR-888-3p
- hsa-miR-301b-3p
- hsa-miR-3130-3p
- hsa-miR-711
- hsa-miR-1205
- hsa-miR-764
- hsa-miR-454-3p
- hsa-miR-544a
- hsa-miR-3158-3p
- hsa-miR-3188
- hsa-miR-17-3p
- hsa-miR-1184
- hsa-miR-412-3p
- hsa-miR-1226-3p
- hsa-miR-28-3p
- hsa-miR-873-5p
- hsa-miR-106a-3p
- hsa-miR-130a-3p
- hsa-miR-301a-3p
- hsa-miR-550a-5p
